Refractory Childhood Acute Lymphoblastic Leukemia
Homo sapiens, DisGeNET, all sources

UMLS: C4054085
Class: Neoplastic Process

Score below 0.1, mostly text-mined (13):
CD19, CD22, ARR3, CASR, MS4A1, CXADR, KMT2A, PRKAR1A, SPG7, NR1I3, TRIM13, KRT20, CXADRP1
